# MHC protein binding

Organism: Danio rerio
Source: Gene Ontology annotations
Aspect: molecular function
Evidence codes: IBA biological aspect of ancestor; IEA electronic annotation

Binding to a major histocompatibility complex molecule; a set of molecules displayed on cell surfaces that are responsible for lymphocyte recognition and antigen presentation.

Genes annotated directly (2):
- marchf1 (membrane-associated ring finger (C3HC4) 1): enables, IBA
- tap1 (transporter 1, ATP-binding cassette, sub-family B (MDR/TAP)): enables, IEA

Further genes annotated to more specific terms (1):
cd8b

Identifier: GO:0042287
Synonyms: major histocompatibility complex binding
Parent terms: is a signaling receptor binding
Child terms with annotated genes: MHC class I protein binding (1)
